# negative regulation of translational frameshifting

Organism: Gallus gallus
Source: Gene Ontology annotations
Aspect: biological process
Evidence codes: IBA biological aspect of ancestor

Any process that stops, prevents or reduces the frequency, rate or extent of translational frameshifting.

Genes annotated directly (1):
- RACK1 (receptor for activated C kinase 1): involved in, IBA

Identifier: GO:2001125
Parent terms: is a negative regulation of translational elongation; is a regulation of translational frameshifting
Regulates: negatively regulates translational frameshifting
